microRNA set: GO0008017 microtubule binding
Species: Homo sapiens
Database: miEAA, miRWalk GO mature

microRNAs (119):
- hsa-let-7a-5p
- hsa-let-7b-5p
- hsa-let-7c-5p
- hsa-let-7e-5p
- hsa-miR-1-3p
- hsa-miR-100-5p
- hsa-miR-101-3p
- hsa-miR-103a-3p
- hsa-miR-106b-3p
- hsa-miR-106b-5p
- hsa-miR-10a-5p
- hsa-miR-10b-5p
- hsa-miR-1226-3p
- hsa-miR-1229-3p
- hsa-miR-124-3p
- hsa-miR-125a-5p
- hsa-miR-125b-5p
- hsa-miR-128-3p
- hsa-miR-1301-3p
- hsa-miR-130a-3p
- hsa-miR-130b-3p
- hsa-miR-132-3p
- hsa-miR-135a-5p
- hsa-miR-135b-5p
- hsa-miR-146a-5p
- hsa-miR-148a-3p
- hsa-miR-148b-3p
- hsa-miR-149-5p
- hsa-miR-151a-3p
- hsa-miR-155-5p
- hsa-miR-15b-5p
- hsa-miR-16-5p
- hsa-miR-17-3p
- hsa-miR-17-5p
- hsa-miR-181a-3p
- hsa-miR-181a-5p
- hsa-miR-181b-5p
- hsa-miR-185-5p
- hsa-miR-186-5p
- hsa-miR-18a-3p
- hsa-miR-18a-5p
- hsa-miR-192-5p
- hsa-miR-193b-3p
- hsa-miR-195-5p
- hsa-miR-196a-5p
- hsa-miR-19a-3p
- hsa-miR-19b-3p
- hsa-miR-203a-3p
- hsa-miR-204-5p
- hsa-miR-20a-5p
- hsa-miR-21-5p
- hsa-miR-210-3p
- hsa-miR-215-5p
- hsa-miR-221-3p
- hsa-miR-222-3p
- hsa-miR-23b-3p
- hsa-miR-24-3p
- hsa-miR-25-3p
- hsa-miR-26b-5p
- hsa-miR-27a-3p
- hsa-miR-296-3p
- hsa-miR-29b-2-5p
- hsa-miR-29c-3p
- hsa-miR-30a-5p
- hsa-miR-30c-5p
- hsa-miR-30d-5p
- hsa-miR-3196
- hsa-miR-32-5p
- hsa-miR-320a-3p
- hsa-miR-324-3p
- hsa-miR-324-5p
- hsa-miR-326
- hsa-miR-328-3p
- hsa-miR-331-3p
- hsa-miR-335-5p
- hsa-miR-339-5p
- hsa-miR-340-5p
- hsa-miR-342-5p
- hsa-miR-346
- hsa-miR-34a-5p
- hsa-miR-34c-5p
- hsa-miR-361-5p
- hsa-miR-373-3p
- hsa-miR-375-3p
- hsa-miR-378a-3p
- hsa-miR-421
- hsa-miR-423-3p
- hsa-miR-423-5p
- hsa-miR-424-5p
- hsa-miR-425-5p
- hsa-miR-433-3p
- hsa-miR-455-3p
- hsa-miR-484
- hsa-miR-494-3p
- hsa-miR-501-5p
- hsa-miR-505-3p
- hsa-miR-542-3p
- hsa-miR-590-3p
- hsa-miR-615-3p
- hsa-miR-644a
- hsa-miR-652-3p
- hsa-miR-7-5p
- hsa-miR-708-5p
- hsa-miR-744-5p
- hsa-miR-766-3p
- hsa-miR-769-3p
- hsa-miR-769-5p
- hsa-miR-874-3p
- hsa-miR-877-3p
- hsa-miR-877-5p
- hsa-miR-9-5p
- hsa-miR-92a-1-5p
- hsa-miR-92a-3p
- hsa-miR-92b-3p
- hsa-miR-92b-5p
- hsa-miR-93-5p
- hsa-miR-96-5p
- hsa-miR-98-5p
- hsa-miR-99a-5p
